Organism: Homo sapiens
Source: DSigDB
Evidence: ChEMBL activity

Targets (3):
- NPC1 (NPC intracellular cholesterol transporter 1): Potency 1122.0 nM
- RAB9A (RAB9A, member RAS oncogene family): Potency 562.3 nM
- SMN1; SMN2: Potency 11220.2 nM

Compound: CHEMBL193888
